PMC6865084 F3
Homo sapiens, Enrichr library PFOCR Pathways 2023

Study: PMC6865084
Set type: genes read from a pathway figure of a published paper
Resource: https://pfocr.wikipathways.org/

Genes (31):
ATF3 CCL12 CCL2 CCN2 CHPT1 COL3A1 CST3 CTSE CXCL12 DCN DUSP1 DUSP6 EGR1 FOS FOSB JUNB JUND KLC1 LUM PLA2G7 PLAAT3 PLAT PLOD2 PNOC PRELP
SERPINE1 SERPING1 SPARC TIMP3 TMEM176A ZFP36
